Organism: Sus scrofa
Source: miEAA, miRBase Seed family mature

microRNAs (1):
- ssc-miR-7136-3p

microRNA set: CUCAGUG
